Set: blistered WBPhenotype:0000025
Species: Caenorhabditis elegans
Database: WormEnrichr library Phenotypes WormBase 2018
Set type: genes associated with a phenotype

Genes (65):
- scc-1 (Sister chromatid cohesion protein 1)
- F53G12.18 (Nematode cuticle collagen N-terminal domain-containing protein)
- Y57G11C.31 (Nucleotide-diphospho-sugar transferase domain-containing protein)
- duox-2 (NAD(P)H oxidase (H2O2-forming))
- bli-2 (Nematode cuticle collagen N-terminal domain-containing protein)
- bli-1 (Cuticle collagen bli-1)
- etr-1 (RRM domain-containing protein)
- col-39 (Cuticle collagen 39)
- C25H3.7 (GST_C_6 domain-containing protein)
- ant-1.3 (ADP/ATP translocase)
- qid-6
- bli-3 (Dual oxidase 1)
- bli-6 (Nematode cuticle collagen N-terminal domain-containing protein)
- txdc-9 (Thioredoxin domain-containing protein 9)
- 21ur-15611 (ncRNA)
- rpl-23A.2 (Large ribosomal subunit protein uL23B)
- 21ur-8828 (ncRNA)
- smc-3 (Structural maintenance of chromosomes protein 3)
- Y11D7A.16 (pseudo)
- ifb-1 (Intermediate filament protein ifb-1)
- Y48G1C.8 (DUF7747 domain-containing protein)
- cdk-1 (Cyclin-dependent kinase 1)
- fkh-6 (Forkhead transcription factor fkh-6)
- ego-2 (BRO1 domain-containing protein)
- lag-1 (Suppressor of hairless protein homolog)
- vha-15 (putative V-type proton ATPase subunit H 2)
- F52E1.12 (pseudo)
- stim-1 (Stromal interaction molecule 1)
- garr-1 (putative H/ACA ribonucleoprotein complex subunit 1-like protein)
- F53G12.4 (LisH domain-containing protein)
- Y113G7A.2 (pseudo)
- cdc-42 (Cell division control protein 42 homolog)
- ptr-3 (SSD domain-containing protein)
- mrp-5 (Multidrug resistance-associated protein 5)
- col-79 (Putative cuticle collagen 79)
- grd-1 (Ground-like domain-containing protein)
- grd-7 (Ground-like domain-containing protein)
- clr-1 (Receptor-type tyrosine-protein phosphatase;protein-tyrosine-phosphatase)
- col-80 (Putative cuticle collagen 80)
- prp-19 (Pre-mRNA-processing factor 19)
- gtf-2H1 (BSD domain-containing protein)
- cdc-48.1 (Transitional endoplasmic reticulum ATPase homolog 1)
- capg-2 (CAP-G condensin subunit)
- smo-1 (Small ubiquitin-related modifier)
- chtl-1 (Choline transporter-like protein 1)
- srpa-68 (Signal recognition particle subunit SRP68)
- doxa-1 (Dual oxidase maturation factor 1)
- egl-43 (Zinc finger protein egl-43)
- npp-9 (Nuclear Pore complex Protein)
- rab-10 (Ras-related protein Rab-10)
- tsp-15 (Tetraspanin-15)
- ncbp-1 (Nuclear cap-binding protein subunit 1)
- cuti-1 (Protein cuti-1)
- K04F10.8 (ncRNA)
- glf-1 (Amine oxidase domain-containing protein)
- bli-5 (Kunitz-type protein bli-5)
- mtm-3 (Phosphatidylinositol-3,5-bisphosphate 3-phosphatase MTMR3)
- dph-2 (2-(3-amino-3-carboxypropyl)histidine synthase subunit 2)
- prp-21 (uncharacterized protein)
- mlt-7 (Peroxidase mlt-7 light chain)
- mig-6 (Papilin)
- ztf-3 (C2H2-type domain-containing protein)
- F55F8.2 (ATP-dependent RNA helicase)
- bli-4 (Endoprotease bli-4)
- ect-2 (Protein ECT2)
